Organism: Pseudomonas aeruginosa PAO1
Source: Gene Ontology annotations
Aspect: biological process
Evidence codes: IBA biological aspect of ancestor

Genes annotated directly (1):
- ribF: involved in, IBA

Further genes annotated to more specific terms (7):
PA3469, PA5281, ribA, ribB, ribC, ribD, ribE

GO term: riboflavin metabolic process
The chemical reactions and pathways involving riboflavin (vitamin B2), the precursor for the coenzymes flavin mononucleotide (FMN) and flavin adenine dinucleotide (FAD).
Identifier: GO:0006771
Synonyms: riboflavin metabolism; vitamin B2 metabolic process; vitamin B2 metabolism; vitamin G metabolic process; vitamin G metabolism
Parent terms: is a flavin-containing compound metabolic process
Child terms with annotated genes: riboflavin biosynthetic process (8)
